# BL2779 (SUV39H1)

Organism: Homo sapiens
Source: Harmonizome dataset NURSA Protein Complexes
Set type: protein complex
Association: protein-protein complex associations by identification of protein in complex recovered using IP-MS
Measurement: protein complex by immuno-precipitation followed by mass spectrometry

Genes (144):
ABCF2, ABCF3, ACTG1, ACTG2, ALYREF, ARHGAP29, C4B, CAVIN1, CAVIN3, CCAR2, CCDC88C, CCT6A, CEP55, CPSF6, DCD, DDB1, DDX17, DDX21, DDX27, DDX39A, DDX46, DDX5, DEK, DHX15, DIDO1,
DSP, EEF1A1, EEF1A2, EEF1D, EEF1G, EFTUD2, EIF4A2, ELAVL1, EXOSC10, FBXO28, FHL3, FLNA, GATAD2B, GCN1, GPS2, GTF2I, GTF3C2, HDAC3, HNRNPM, HNRNPR, HNRNPU, HNRNPUL2, HSP90AA1, HSP90AB1, HSPA1B,
HSPA1L, HSPA2, HSPA5, HSPA6, HSPA8, HSPB1, INTS10, KIF23, KIFC1, LIG3, LMNA, LOXHD1, MATR3, MCM7, MDC1, MKI67, MRE11, MSH2, MSH6, NAGA, NCOR2, NLK, NPM1, NPR2, NUMA1,
NUP107, ORC6, OTOF, PARP1, PBRM1, PCBP1, PCBP2, PFKP, PIK3CA, POLR1A, POP1, PRPF6, PRPF8, PSMD3, PUF60, RACGAP1, RAD18, RAD50, RAVER1, RBBP7, RBM25, RFC3, RFC4, RIF1, RPL7,
RPL8, RPS3, RPS6, RUVBL1, RUVBL2, SAR1A, SART1, SEC16A, SF3A1, SF3B3, SFPQ, SHCBP1, SNRNP200, SNRPA1, SNX9, SUPT5H, TARDBP, TBL1X, TBL1XR1, TBL1Y, TCOF1, TOP1, TOP2A, TOP2B, TRIM28,
TRIM47, TUBA1C, TUBA3E, TUBB, TUBB2A, TUBB4B, TUBB6, TUBB7P, U2AF1, UBTF, USP39, VARS1, VIRMA, WRNIP1, XRCC6, YWHAB, YWHAE, YWHAG, YWHAQ
